# SPARC family

Organism: Homo sapiens
Source: HGNC gene groups

Members (8):
SMOC2, FSTL1, SPOCK3, SPOCK1, SMOC1, SPARCL1, SPOCK2, SPARC

Identifier: HGNC group 1278
Parent terms: subgroup of EF-hand domain containing
